oxidoreductase activity, acting on metal ions
Candida albicans SC5314, Gene Ontology annotations

Catalysis of an oxidation-reduction in which the oxidation state of metal ion is altered.

Identifier: GO:0016722
Parent terms: is a oxidoreductase activity
Child terms with annotated genes: oxidoreductase activity, acting on metal ions, NAD or NADP as acceptor (17); oxidoreductase activity, acting on metal ions, oxygen as acceptor (5)
Aspect: molecular function
Evidence codes: ISS sequence or structural similarity

Genes annotated directly (1):
- FRE10 (Fre10p): enables, ISS PMID:10978273

Further genes annotated to more specific terms (21):
CAALFM_C109780CA, CAALFM_C111020WA, CAALFM_C203530WA, CAALFM_C700430WA, CAALFM_CR06870CA, CAALFM_CR07300WA, CFL1, CFL11, CFL2, CFL4, CFL5, FET3, FET31, FET33, FET34, FET99, FRE3, FRE7, FRE9, FRP1, FRP2
